WDR70
Homo sapiens, miEAA, miRTarBase mature

microRNAs (11):
- hsa-miR-1236-3p
- hsa-miR-4778-3p
- hsa-miR-5193
- hsa-miR-6515-3p
- hsa-miR-660-3p
- hsa-miR-6817-3p
- hsa-miR-6844
- hsa-miR-6873-3p
- hsa-miR-7110-3p
- hsa-miR-7152-3p
- hsa-miR-9-5p
